Relations of Homo sapiens ZNF396 in curated interaction databases, through Pathway Commons

ZNF396 interacts with BCL7B (BioGRID) [PMID 33961781]; CDKN2D (IntAct/BioGRID) [PMID 32296183]; EZH2 (BioGRID) [PMID 36517590]; NFE2L2 (IntAct/BioGRID) [PMID 32911434]; PGBD1 (IntAct/BioGRID) [PMID 26186194, 28514442, 33961781]; PROSER3 (IntAct/BioGRID) [PMID 32296183]; SCAND1 (IntAct/BioGRID) [PMID 26186194, 28514442, 32296183, 33961781]; SCAND3 (IntAct/BioGRID) [PMID 26186194, 28514442, 33961781]; SPSB3 (IntAct/BioGRID) [PMID 32296183]; ZKSCAN3 (IntAct/BioGRID) [PMID 26186194, 28514442, 33961781]; ZKSCAN4 (IntAct/BioGRID) [PMID 26186194, 28514442, 33961781]; ZKSCAN8 (IntAct/BioGRID) [PMID 26186194, 28514442, 33961781]; ZNF174 (IntAct/BioGRID) [PMID 26186194, 28514442, 33961781]; ZNF24 (IntAct/BioGRID) [PMID 25416956, 26186194, 28514442, 32296183, 33961781]; ZNF397 (HPRD) [PMID 12801647]; ZNF445 (IntAct/BioGRID) [PMID 26186194, 28514442, 33961781]; ZNF446 (IntAct/BioGRID) [PMID 25416956, 26186194, 28514442, 32296183, 33961781]; ZSCAN1 (IntAct/BioGRID) [PMID 20211142]; ZSCAN18 (IntAct/BioGRID) [PMID 26186194, 28514442, 33961781]; ZSCAN20 (IntAct/BioGRID) [PMID 26186194, 28514442, 33961781]; ZSCAN21 (IntAct/BioGRID) [PMID 32296183]; ZSCAN32 (BioGRID) [PMID 25416956, 32296183].